GO term: oxidative phosphorylation uncoupler activity
Species: Canis lupus familiaris
Database: Gene Ontology annotations
Description: Enables the transfer of protons from mitochondrial intermembrane space into mitochondrial matrix, dissipating the proton gradient across the mitochondrial inner membrane established by the electron transport chain during the oxidative phosphorylation (proton leak). Proton leak uncouples the processes of electron transport/proton generation and ATP synthesis.
Identifier: GO:0017077
Parent terms: is a transmembrane transporter activity
Aspect: molecular function
Evidence codes: IBA biological aspect of ancestor; IEA electronic annotation; ISS sequence or structural similarity

Genes annotated directly (4):
- SLC25A4 (solute carrier family 25 member 4): enables, IEA
- UCP1 (uncoupling protein 1): enables, IEA; ISS; IBA
- UCP3 (uncoupling protein 3): enables, IEA
- UCP2 (uncoupling protein 2): enables, IBA
